Organism: Mus musculus
Source: miEAA, NPInter mature

microRNAs (12):
- mmu-miR-351-5p
- mmu-miR-22-3p
- mmu-miR-369-3p
- mmu-miR-125b-2-3p
- mmu-miR-466g
- mmu-miR-29b-1-5p
- mmu-miR-125a-3p
- mmu-miR-1903
- mmu-miR-694
- mmu-miR-205-5p
- mmu-miR-1199-5p
- mmu-miR-466l-3p

microRNA set: Adamts20
